Nuclear Receptor Transcription Pathway R-HSA-383280
Homo sapiens, Enrichr library Reactome 2022

Set type: genes taking part in a curated pathway
Resource: https://reactome.org/download-data

Genes (53):
- RXRB (retinoid X receptor beta)
- NR0B1 (nuclear receptor subfamily 0 group B member 1)
- NR5A2 (nuclear receptor subfamily 5 group A member 2)
- NR2C2AP (nuclear receptor 2C2 associated protein)
- NR4A2 (nuclear receptor subfamily 4 group A member 2)
- NRBF2 (nuclear receptor binding factor 2)
- ESR2 (estrogen receptor 2)
- VDR (vitamin D receptor)
- ESRRA (estrogen related receptor alpha)
- NR2F6 (nuclear receptor subfamily 2 group F member 6)
- NCOR2 (nuclear receptor corepressor 2)
- RARG (retinoic acid receptor gamma)
- NCOR1 (nuclear receptor corepressor 1)
- NR2C2 (nuclear receptor subfamily 2 group C member 2)
- NR2C1 (nuclear receptor subfamily 2 group C member 1)
- RXRG (retinoid X receptor gamma)
- RORC (RAR related orphan receptor C)
- THRA (thyroid hormone receptor alpha)
- NR1H2 (nuclear receptor subfamily 1 group H member 2)
- AREG (amphiregulin)
- NR1H4 (nuclear receptor subfamily 1 group H member 4)
- MBD4 (methyl-CpG binding domain 4, DNA glycosylase)
- NR6A1 (nuclear receptor subfamily 6 group A member 1)
- NR2E1 (nuclear receptor subfamily 2 group E member 1)
- ESRRG (estrogen related receptor gamma)
- THRB (thyroid hormone receptor beta)
- NR1I2 (nuclear receptor subfamily 1 group I member 2)
- NR0B2 (nuclear receptor subfamily 0 group B member 2)
- NR4A1 (nuclear receptor subfamily 4 group A member 1)
- PPARG (peroxisome proliferator activated receptor gamma)
- NR1D2 (nuclear receptor subfamily 1 group D member 2)
- NR3C2 (nuclear receptor subfamily 3 group C member 2)
- NRBP1 (nuclear receptor binding protein 1)
- PPARA (peroxisome proliferator activated receptor alpha)
- NR2F1 (nuclear receptor subfamily 2 group F member 1)
- HNF1A (HNF1 homeobox A)
- ESRRB (estrogen related receptor beta)
- NR4A3 (nuclear receptor subfamily 4 group A member 3)
- NR3C1 (nuclear receptor subfamily 3 group C member 1)
- RARB (retinoic acid receptor beta)
- RXRA (retinoid X receptor alpha)
- ESR1 (estrogen receptor 1)
- NR1D1 (nuclear receptor subfamily 1 group D member 1)
- RORA (RAR related orphan receptor A)
- RARA (retinoic acid receptor alpha)
- PGR (progesterone receptor)
- PPARD (peroxisome proliferator activated receptor delta)
- NR1I3 (nuclear receptor subfamily 1 group I member 3)
- NR2E3 (nuclear receptor subfamily 2 group E member 3)
- NR5A1 (nuclear receptor subfamily 5 group A member 1)
- RORB (RAR related orphan receptor B)
- HNF4G (hepatocyte nuclear factor 4 gamma)
- NR1H3 (nuclear receptor subfamily 1 group H member 3)
